copper ion homeostasis
Arabidopsis thaliana, Gene Ontology annotations

Any process involved in the maintenance of an internal steady state of copper ions within an organism or cell.

Identifier: GO:0055070
Parent terms: is a monoatomic cation homeostasis; is a inorganic ion homeostasis
Child terms with annotated genes: intracellular copper ion homeostasis (7)
Aspect: biological process
Evidence codes: IBA biological aspect of ancestor; IDA direct assay; IMP mutant phenotype

Genes annotated directly (9):
- COX19-1 (cytochrome c oxidase 19-1): acts upstream of or within, IMP PMID:30778722
- COX19-2 (cytochrome c oxidase 19-2): acts upstream of or within, IMP PMID:30778722
- DRT112 (Cupredoxin superfamily protein): acts upstream of or within, IMP PMID:19084994
- HCC2 (Thioredoxin superfamily protein): involved in, IMP PMID:21543521
- PAA1: acts upstream of or within, IDA PMID:25468978 | involved in, IBA
- PAA2: involved in, IBA
- RAN1 (copper-exporting ATPase / responsive-to-antagonist 1 / copper-transporting ATPase (RAN1)): involved in, IBA
- SPL7 (squamosa promoter binding protein-like 7): acts upstream of or within, IMP PMID:19122104
- TPST (tyrosylprotein sulfotransferase): acts upstream of or within, IMP PMID:25908239

Further genes annotated to more specific terms (6):
MT2A TMN7 CCS MT3 HMA1 CCH
